NAB2
Homo sapiens, miEAA, miRTarBase mature

microRNAs (50):
- hsa-miR-4434
- hsa-miR-6835-5p
- hsa-miR-4306
- hsa-miR-6081
- hsa-miR-6894-5p
- hsa-miR-185-5p
- hsa-miR-335-5p
- hsa-miR-6753-3p
- hsa-miR-6770-5p
- hsa-miR-642b-5p
- hsa-miR-4725-3p
- hsa-miR-542-5p
- hsa-miR-6803-5p
- hsa-miR-1915-3p
- hsa-miR-4644
- hsa-miR-6842-5p
- hsa-miR-4271
- hsa-miR-199a-5p
- hsa-miR-376a-5p
- hsa-miR-4726-3p
- hsa-miR-7107-3p
- hsa-miR-6751-5p
- hsa-miR-6784-5p
- hsa-miR-4255
- hsa-miR-4534
- hsa-miR-6878-5p
- hsa-miR-5703
- hsa-miR-1825
- hsa-miR-6853-5p
- hsa-miR-6807-5p
- hsa-miR-6764-5p
- hsa-miR-5196-5p
- hsa-miR-5192
- hsa-miR-7110-5p
- hsa-miR-4447
- hsa-miR-6818-5p
- hsa-miR-6840-3p
- hsa-miR-6752-5p
- hsa-miR-199b-5p
- hsa-miR-4472
- hsa-miR-4747-5p
- hsa-miR-4533
- hsa-miR-4497
- hsa-miR-6780b-5p
- hsa-miR-4428
- hsa-miR-7977
- hsa-miR-3175
- hsa-miR-4516
- hsa-miR-8082
- hsa-miR-4769-5p
